H zone
Rattus norvegicus, Gene Ontology annotations

A relatively pale zone traversing the center of the A band of a sarcomere, visible in relaxed muscle fibers; consists of the central portion of thick (myosin) filaments that are not overlapped by thin (actin) filaments.

Identifier: GO:0031673
Synonyms: H band; H disc
Parent terms: is a cellular anatomical structure; part of A band
Aspect: cellular component
Evidence codes: IEA electronic annotation; ISO sequence orthology; ISS sequence or structural similarity

Genes annotated directly (2):
- Atp2a1 (ATPase sarcoplasmic/endoplasmic reticulum Ca2+ transporting 1): located in, ISS; ISO
- Dst (dystonin): located in, IEA; ISO
